Organism: Homo sapiens
Source: Rat Genome Database disease ontology annotations
Evidence codes: IAGP association of genotype and phenotype

Genes annotated directly (1):
- KIT (KIT proto-oncogene, receptor tyrosine kinase): IAGP from ClinVar PMID:11208730; IAGP from ClinVar PMID:23020152; IAGP from ClinVar PMID:25741868

Disease: diffuse cutaneous mastocytosis
Identifier: DOID:3665
Parent terms: is a cutaneous mastocytosis
